(3R)-3-hydroxyacyl-CoA dehydrogenase (NAD+) activity
Sus scrofa, Gene Ontology annotations

Catalysis of the reaction: a (3R)-3-hydroxyacyl-CoA + NAD+ = a 3-oxoacyl-CoA + NADH + H+.

Identifier: GO:0106386
Synonyms: (3R)-hydroxyacyl-CoA dehydrogenase (NAD) activity; (3R)-hydroxyacyl-CoA dehydrogenase (NAD+) activity
Parent terms: is a oxidoreductase activity, acting on the CH-OH group of donors, NAD or NADP as acceptor
Aspect: molecular function
Evidence codes: IEA electronic annotation; ISS sequence or structural similarity

Genes annotated directly (2):
- HSD17B4 (hydroxysteroid 17-beta dehydrogenase 4): enables, IEA
- HSD17B8 (hydroxysteroid 17-beta dehydrogenase 8): enables, IEA; ISS
